Organism: Mus musculus
Source: Alliance of Genome Resources curated wild-type expression
Aspect: anatomical structure

Genes expressed here (21):
- Akt1 (Akt serine/threonine kinase 1): (TS21, immunohistochemistry) PMID:29115005
- Alx3 (aristaless-like homeobox 3): (TS22, RNA in situ) PMID:9676189; (TS21, RNA in situ) PMID:41253813
- Bcl11b (B cell leukemia/lymphoma 11B): (TS22, immunohistochemistry) PMID:25511173; (TS26, immunohistochemistry) PMID:25511173; 1 more
- Bglap (bone gamma carboxyglutamate protein): (TS23, RNA in situ) PMID:29115005
- Bglap2 (bone gamma-carboxyglutamate protein 2): (TS23, RNA in situ) PMID:29115005
- Ceacam1 (CEA cell adhesion molecule 1): (TS27, RNA in situ) PMID:2133556
- Cyp3a11 (cytochrome P450, family 3, subfamily a, polypeptide 11): (TS23, RNA in situ) PMID:21267068
- Dlx5 (distal-less homeobox 5): (TS20, RNA in situ) PMID:41253813; (TS21, RNA in situ) PMID:41253813; 1 more
- Evc2 (EvC ciliary complex subunit 2): (TS28, immunohistochemistry) PMID:27164562
- Fbln5 (fibulin 5): (TS23, RNA in situ) PMID:21267068
- Ibsp (integrin binding sialoprotein): (TS23, RNA in situ) PMID:21267068
- Msrb3 (methionine sulfoxide reductase B3): (TS23, RNA in situ) PMID:21267068
- Mxra8 (matrix-remodelling associated 8): (TS23, RNA in situ) PMID:21267068
- Ogn (osteoglycin): (TS23, RNA in situ) PMID:21267068
- Pten (phosphatase and tensin homolog): (TS21, RNA in situ) PMID:29115005
- Runx1 (runt related transcription factor 1): (TS27, knock-in reporter) PMID:12811823
- Runx2 (runt related transcription factor 2): (TS22, immunohistochemistry) PMID:25511173; (TS24, immunohistochemistry) PMID:25511173; 2 more
- Slc25a46 (solute carrier family 25, member 46): (TS23, RNA in situ) PMID:21267068
- Sp7 (Sp7 transcription factor 7): (TS20, RNA in situ) PMID:41253813; (TS21, RNA in situ) PMID:41253813
- Tnfrsf19 (tumor necrosis factor receptor superfamily, member 19): (TS23, RNA in situ) PMID:21267068
- Zfp503 (zinc finger protein 503): (TS20, RNA in situ) PMID:18351672

Further genes annotated to more specific terms (122):
Adam8 Agtr2 Ahnak Ahr Alx4 Amer1 Ano1 Anxa1 Anxa2 Anxa4 Anxa5 Anxa6 App Arhgap29 Arl15 Arnt Barx1 Bgn Bmp2 Bmp4 Bmpr1a Ca2 Cdh2 Crabp1 Creb1
Cxcr2 Cyp1a1 Cyp26a1 Dcc Dcn Dennd2b Dkk1 Dkk2 Dkk3 Dync1i2 E2f1 E2f2 E2f3 E2f4 E2f5 E2f6 Efnb1 Efnb2 Efnb3 Egfr Epha7 Eps8 Eya1 Fbln1 Fgf10
Fgf7 Fgfr2 Flrt2 Foxd1 Foxn1 Fscn1 Gal Gsc Gsk3a Gsk3b Hoxa2 Jag2 Jarid2 Krt17 Krt6a Lgr5 Mab21l1 Mafb Mmp13 Msx1 Nr3c1 Osr2 Parp9 Pcna Pcsk6
Pdgfc Pdgfra Pitx1 Pla2g2a Prdm16 Prkaca Prkar1a Prkar2a Prkar2b Prss35 Ptgs1 Rara Rarb Rarg Rgs19 Ror2 Runx3 Sall3 Scube3 Shh Six1 Six2 Smad2 Smad3 Smad4
Smad6 Smoc2 Snai1 Sox9 Specc1l Sult2a1 Sumo1 Tango2 Tbx22 Tgfb1 Tgfb2 Tgfb3 Tgfbr1 Tgfbr2 Tmem26 Trp63 Twist1 Vsnl1 Wls Wnt3 Wtip Yap1

Structure: premaxilla
Identifier: EMAPA:17641
Parent terms: part of maxillary process; part of upper jaw; part of upper jaw skeleton
Child terms with annotated genes: primary palate (127)
